Organism: Homo sapiens
Source: miEAA, NPInter mature

microRNAs (35):
hsa-miR-20a-3p, hsa-miR-216a-3p, hsa-miR-3140-3p, hsa-miR-548l, hsa-miR-670-3p, hsa-miR-548n, hsa-miR-134-5p, hsa-miR-3171, hsa-miR-548t-5p, hsa-miR-128-3p, hsa-miR-186-3p, hsa-miR-3148, hsa-miR-3168, hsa-miR-656-3p, hsa-miR-3681-3p, hsa-miR-125b-1-3p, hsa-miR-548p, hsa-miR-455-3p, hsa-miR-2052, hsa-miR-3119, hsa-miR-132-3p, hsa-miR-212-3p, hsa-miR-2054, hsa-miR-1244, hsa-miR-27b-3p,
hsa-miR-4319, hsa-miR-135b-3p, hsa-miR-3163, hsa-miR-454-3p, hsa-miR-130b-3p, hsa-miR-27a-3p, hsa-miR-3118, hsa-miR-512-3p, hsa-miR-135a-5p, hsa-miR-125a-3p

microRNA set: FOXN3
